# DIHYDROERGOCRISTINE

Organism: Homo sapiens
Source: DGIdb

Targets (4):
- ADRA2C (adrenoceptor alpha 2C): TTD
- AR (androgen receptor): DTC
- DRD1 (dopamine receptor D1): DTC
- MAPT (microtubule associated protein tau): DTC
